N-(4-ethoxyphenyl)furan-2-carboxamide
Homo sapiens, Probes & Drugs

Targets (4):
- RAB9A (RAB9A, member RAS oncogene family): biochemical pActivity 6.2
- SMN1 (survival of motor neuron 1, telomeric): biochemical pActivity 5.0
- NPC1 (NPC intracellular cholesterol transporter 1): biochemical pActivity 6.15
- TP53 (tumor protein p53): biochemical pActivity 5.0
